Disease: Pendred syndrome
Species: Homo sapiens
Database: GenCC gene-disease validity submissions
Identifier: MONDO:0010134

Genes (3):
- SLC26A4 (solute carrier family 26 member 4): definitive (autosomal recessive, Ambry Genetics); definitive (autosomal recessive, ClinGen) PMID:9398842 PMID:10192399; strong (autosomal recessive, Labcorp Genetics (formerly Invitae)) PMID:22429511 PMID:25394566; supportive (autosomal recessive, Orphanet) PMID:20301640; 1 more
- FOXI1 (forkhead box I1): supportive (autosomal recessive, Orphanet) PMID:20301640
- KCNJ10 (potassium inwardly rectifying channel subfamily J member 10): supportive (autosomal recessive, Orphanet) PMID:20301640
